Organism: Homo sapiens
Source: Enrichr library Rummagene signatures
Set type: gene sets mined from supplementary tables of open-access papers
Resource: https://rummagene.com/

Labelled up (33):
- BMP2 (bone morphogenetic protein 2)
- CIB4 (calcium and integrin binding family member 4)
- COL28A1 (collagen type XXVIII alpha 1 chain)
- CSF2RB (colony stimulating factor 2 receptor subunit beta)
- ETV2 (ETS variant transcription factor 2)
- FGF11 (fibroblast growth factor 11)
- FKBP5 (FKBP prolyl isomerase 5)
- FMO1 (flavin containing dimethylaniline monoxygenase 1)
- GDAP1L1 (ganglioside induced differentiation associated protein 1 like 1)
- GINS4 (GINS complex subunit 4)
- GMNC (geminin coiled-coil domain containing)
- GNL3L (G protein nucleolar 3 like)
- HSD3B1 (hydroxy-delta-5-steroid dehydrogenase, 3 beta- and steroid delta-isomerase 1)
- HSD3B2 (hydroxy-delta-5-steroid dehydrogenase, 3 beta- and steroid delta-isomerase 2)
- INHBC (inhibin subunit beta C)
- KLK12 (kallikrein related peptidase 12)
- LACTBL1 (lactamase beta like 1)
- LRRC41 (leucine rich repeat containing 41)
- LURAP1L (leucine rich adaptor protein 1 like)
- MARVELD3 (MARVEL domain containing 3)
- MPL (MPL proto-oncogene, thrombopoietin receptor)
- NRROS (negative regulator of reactive oxygen species)
- OMP (olfactory marker protein)
- PDE6B (phosphodiesterase 6B)
- PDGFRA (platelet derived growth factor receptor alpha)
- RIT1 (Ras like without CAAX 1)
- RNLS (renalase, FAD dependent amine oxidase)
- SMS (spermine synthase)
- STARD5 (StAR related lipid transfer domain containing 5)
- TM4SF4 (transmembrane 4 L six family member 4)
- TPMT (thiopurine S-methyltransferase)
- ZBTB8A (zinc finger and BTB domain containing 8A)
- ZMYM2 (zinc finger MYM-type containing 2)

Gene list: PMC8492784-41419 2021 4209 MOESM3 ESM.xlsx-Diff Data S3Ivs VI UP-Unnamed 11
Study: PMC8492784
